# NONMMUG040154

Organism: Mus musculus
Source: miEAA, NPInter precursor

microRNAs (4):
mmu-mir-148a, mmu-mir-34a, mmu-mir-148b, mmu-mir-152
